Organism: Mus musculus (genes given as human orthologs)
Source: Harmonizome dataset MPO Gene-Phenotype Associations
Set type: phenotype
Association: gene-phenotype associations from phenotyping studies of knockout mice
Measurement: association by various assays depending on phenotype

Genes (8):
- EDNRB (endothelin receptor type B)
- EIF3C (eukaryotic translation initiation factor 3 subunit C)
- KIT (KIT proto-oncogene, receptor tyrosine kinase)
- KITLG (KIT ligand)
- MCOLN3 (mucolipin TRP cation channel 3)
- MITF (melanocyte inducing transcription factor)
- PAX3 (paired box 3)
- TBX10 (T-box transcription factor 10)

Gene list: head spot
the appearance of a round area of white fur on the head (Mammalian Phenotype Ontology, MP_0002939)
Link: http://www.informatics.jax.org/searches/Phat.cgi?id=MP:0002939
